GO term: positive regulation of cardiac muscle tissue development
Species: Rattus norvegicus
Database: Gene Ontology annotations
Description: Any process that activates, maintains or increases the frequency, rate or extent of cardiac muscle tissue development.
Identifier: GO:0055025
Synonyms: positive regulation of heart muscle development; up regulation of cardiac muscle development; up-regulation of cardiac muscle development; upregulation of cardiac muscle development
Parent terms: is a positive regulation of striated muscle tissue development; is a regulation of cardiac muscle tissue development
Regulates: positively regulates cardiac muscle tissue development
Aspect: biological process
Evidence codes: ISO sequence orthology

Genes annotated directly (2):
- Creb1 (cAMP responsive element binding protein 1): acts upstream of or within, ISO
- Erbb3 (erb-b2 receptor tyrosine kinase 3): acts upstream of or within, ISO
